Organism: Homo sapiens
Source: Enrichr library DepMap WG CRISPR Screens Broad CellLines 2019
Set type: genes whose CRISPR knockout reduces the fitness of a cancer cell line
Resource: https://depmap.org/

Genes (349):
GOLGA6L6, SHLD1, DERL1, C1orf74, GTF2F1, NAA40, CDC42EP2, ELOF1, POLG, RSAD1, MRPS2, FIBP, SLC39A10, GUCA2A, AMBRA1, KRT17, TADA1, TSSK3, METTL25, ADCY3, HK2, FDX1, GIGYF1, FSAF1, GABPB1,
CLPP, WDR83OS, MDC1, ENPP2, FDX2, SLC16A3, TRMT6, CAPN1, FAM229A, SOCS3, SYNPO2L, WDR83, COIL, ZNF629, CIAO2A, PPP4R3A, MAP3K11, BRPF1, SNRPA, ATP5PB, WDR48, YWHAZ, AHCYL1, ADAT3, MINDY2,
ATAD2, TYW2, ARMC5, KCNV1, PARN, OGDH, NRDC, DPF2, DARS2, EPC2, UCHL5, MOS, SREBF1, NUP42, MTSS1, ASPM, NSMCE4A, ASF1B, KIF20B, FAM89B, PALB2, SPNS1, MLX, HS6ST1, CDC25B,
DPPA3, PIP5K1A, VPS36, ZBTB2, SMURF2, ESPN, TBC1D31, TP53BP1, NPIPB5, STN1, DDX39B, MRPS28, CLPX, SLC38A2, PRAMEF5, TMEM223, TREML2, BAALC, MSL1, ARMC6, ELF3, SLF1, MYCBP, UAP1, GPATCH1,
ADSS2, H3-3B, PSAT1, CDK12, CLCC1, RFWD3, SRD5A3, DMRTA2, MXRA7, PDS5A, ABHD17A, UXS1, ERICH5, TIPRL, DSCC1, NDUFA9, NSUN4, EMC2, DDI2, RPIA, MED16, H2BC21, MEX3A, LCN10, HAPLN2,
SLC2A1, SAMD12, ASH2L, COMMD7, CEP97, TMEM127, ELP4, HNRNPA1, RAC3, H2AC18, LRATD2, ANKRD11, MUS81, NFE2L1, PGLS, PAICS, DPPA5, SLC30A8, TRNP1, HCRTR1, NDUFS3, ZNF572, ZHX1, BTAF1, FEM1A,
ADAR, SIVA1, EAF2, COQ7, SLX1A, H2BC18, DDA1, BRIP1, NUP37, SCAF4, ARHGEF7, NDUFB7, PRCC, NPM3, USP15, CDH5, PDCD6IP, GTF3C3, SUPT7L, LUC7L2, SYVN1, NDUFB3, SUPT3H, SCNM1, KCTD5,
LSM10, GRHL2, HEXIM1, STX4, MRPS30, TMT1A, VCPIP1, ACTG1, STRA13, CEP55, BRAT1, RELA, PITRM1, COX18, PRRC2C, E2F3, TRIB1, PTAR1, PPP6R3, IQCC, ZNF335, RPL13A, USP14, B4GALT3, DPY30,
CCDC85B, ELOA, CD1D, SLC3A2, SNRPB2, PRAMEF17, WHAMM, BRD8, MRPL24, CPQ, FAM91A1, EXT1, PPME1, PCSK9, SLC25A22, ARPC2, TESK1, CCDC12, MIMS1, CBLN1, FECH, TPBGL, TVP23C, C8orf76, EGLN2,
GCSH, ZCCHC2, NCALD, BRMS1, H2BC3, KRAS, KIF22, PFDN4, TTC7A, C3orf38, PCNX3, NAGLU, ARHGAP11B, SOX5, MED25, CCDC6, SLC7A1, GADD45GIP1, DMKN, FLII, FAAP24, TNXB, SLC4A7, NDUFS1, XRCC1,
MRPL46, CDK2AP2, TMEM82, SAP130, GDF6, PTP4A2, ESCO2, DAZAP1, PTDSS1, GFPT1, PXN, ZC3H3, NDUFS8, SPTSSA, SQLE, MED24, CD2BP2, DEPTOR, UMPS, HNRNPCL1, SOX15, AAAS, RNF139, ZNF133, ZHX2,
COLEC10, GPI, KCNS2, APC, CTU1, VPS72, CCDC137, WASHC5, NDUFB9, CEPT1, NEUROG3, RNASEH2A, STAMBP, LCMT1, GTF2H2, ACTR5, RAB21, CAD, ALDH18A1, GLRX3, CHTF18, CDK4, SACK1A, RFK, BOLA2,
PEF1, AMD1, LENG1, CSDE1, NFU1, TBC1D28, PSMF1, CTDNEP1, NDUFA13, PFAS, PABIR1, ATIC, DHX30, SLC35E2A, TLCD1, GPX8, MT2A, CCN3, ETAA1, MZF1, TBP, AARD, NDUFAF1, FMO1, NDUFA10,
QRICH1, TAF1A, TAF6L, DCAF6, MRPL51, EPC1, ABRA, GOLGA6L10, COX10, PIGB, FOSL1, COX11, SDHAF1, SREK1, ANKRD17, FOXA1, TSC2, PGM5, TSACC, LRRC57, ZDHHC24, E2F1, KIF2C, FIGNL1

Gene set: NCI-H441
